Beckwith-Wiedemann syndrome
Homo sapiens, Enrichr library Jensen DISEASES

Set type: genes associated with a disease
Resource: http://diseases.jensenlab.org/

Genes (45):
KCNJ11, DOK6, ZFP57, SLC67A1, NAP1L4, PEG3, OSBPL5, TGM1, DNMT3L, NLRP7, GNAS-AS1, IGF2-AS, PLAGL1, RBM26, TSIX, ZIM2, IGF2, ASCL2, KCNQ1, KCNQ1OT1, ZBTB35, WT1, ZNF215, CDKN1C, C11orf21,
SUB1, MEST, TSPAN32, NSD1, DYNC1I2, UROD, SLC67A1-AS, ZBTB33, KHDC3L, NLRP2, TSSC4, MRPL23, ABCC8, ZNF214, PTER, CTCF, IGF2R, PHLDA2, ZNF138, GNAS
